Organism: Homo sapiens
Source: GenCC gene-disease validity submissions

Genes (1):
- CRYBA1 (crystallin beta A1): definitive (autosomal dominant, Ambry Genetics); strong (autosomal dominant, Labcorp Genetics (formerly Invitae)) PMID:6178163 PMID:7573044; definitive (autosomal dominant, G2P) PMID:9788845 PMID:14598164

Disease: cataract 10 multiple types
Identifier: MONDO:0010948
